# communicating hydrocephalus

Organism: Rattus norvegicus
Source: Rat Genome Database disease ontology annotations
Evidence codes: IAGP association of genotype and phenotype; ISO sequence orthology

A hydrocephalus characterized by cerebrospinal fluid flow without obstruction in the ventricular system.

Genes annotated directly (7):
- Atad3a (ATPase family, AAA domain containing 3A): ISO from ClinVar PMID:33023636
- Chd7 (chromodomain helicase DNA binding protein 7): ISO from ClinVar PMID:18505430
- Kcna1 (potassium voltage-gated channel subfamily A member 1): ISO from ClinVar PMID:23349320
- Mtor (mechanistic target of rapamycin kinase): ISO from ClinVar PMID:25741868
- Tbck (TBC1 domain containing kinase): ISO from ClinVar PMID:25741868
- Tmem67 (transmembrane protein 67): IAGP PMID:30705305
- Tmem67<wpk>: IAGP PMID:30705305

Further genes annotated to more specific terms (5):
Pmpca, Cfap43, Cwh43, Ak9, Trim71

Identifier: DOID:1573
Parent terms: is a hydrocephalus
Child terms with annotated genes: congenital hydrocephalus 4 (1); normal pressure hydrocephalus (4)
